Organism: Homo sapiens
Source: Harmonizome dataset GeneSigDB Published Gene Signatures
Set type: PubMedID
Association: gene-PubMedID associations by PubMedID of publication reporting gene signature
Measurement: association by data aggregation

Genes (7):
AP1G1 DUSP5 EGR1 ID2 KANK4 KRT8 PLAU

Set: 17209051-Table2
Study: PMID:17209051
Link: http://genesigdb.org/genesigdb/signaturedetail.jsp?signatureId=17209051-Table2
